negative regulation of muscle tissue development (GO:1901862)
Mus musculus, miEAA, GO Annotations indirect mature

microRNAs (6):
- mmu-miR-24-3p
- mmu-miR-149-5p
- mmu-miR-136-5p
- mmu-miR-541-5p
- mmu-miR-34b-5p
- mmu-miR-143-3p
